# poly(U) RNA binding (GO:0008266)

Organism: Caenorhabditis elegans
Source: WormEnrichr library GO Molecular Function GeneRIF Predicted zscore
Set type: genes predicted for the term from their co-expression with genes already linked to it

Genes (200):
elli-1 T21B10.4 zif-1 gex-5 meg-2 gtbp-1 R07B7.2 C27C12.3 nefr-1 apx-1 F56C9.6 F45F2.10 uba-1 picc-1 memi-1 sqv-1 msh-6 mex-5 wago-4 kin-4 daf-18 C01F1.6 kca-1 sumv-1 R04D3.3
T13F2.6 par-3 plk-2 parp-1 cyp-31A2 puf-6 npp-9 bath-40 F43D2.2 Y43E12A.3 T01C3.3 glh-2 orc-1 deps-1 gln-5 npp-7 glp-1 gldi-5 mip-2 pod-1 wdr-5.3 larp-5 cye-1 hxk-1 mex-6
tcc-1 wago-1 aka-1 ced-3 R119.1 clk-2 gld-1 memi-3 B0432.8 K11H3.8 cbd-1 rmh-1 abi-1 gld-3 puf-5 C16C8.12 egg-6 T24D1.3 cpb-3 Y57A10A.31 ifet-1 pqn-59 W06B4.1 tbc-2 cey-2
xnd-1 gla-3 Y65A5A.2 ZK616.5 puf-3 pgap-1 acs-13 nos-3 acs-4 F02E8.4 T12C9.7 nemp-1 puf-10 C14B1.7 plk-3 snpc-1.2 C27D9.1 samp-1 Y56A3A.16 memi-2 nos-1 hpo-40 usip-1 dab-1 puf-11
gyg-2 C50E3.5 mrp-4 hrpk-1 lotr-1 H04D03.2 chs-1 mre-11 F31F6.1 szy-4 F26G1.1 ptc-1 zyg-11 ani-2 K12D12.5 mrp-7 Y59A8B.21 cpar-1 egg-1 dagl-2 ufd-3 puf-7 rskn-1 car-1 cpb-1
F19B10.5 gls-1 R06C7.2 dna-2 ent-5 ubxn-6 cdc-25.1 eif-2A oops-1 ima-2 maph-1.2 F31F6.3 meg-1 wee-1.3 W05F2.6 egg-2 perm-1 F56C9.3 ptr-2 T07C4.3 K11H3.4 inx-14 zwl-1 F54E12.2 zipt-7.1
daz-1 mina-1 npp-14 inx-22 T11G6.5 skr-17 T19B4.5 dgtr-1 num-1 sep-1 chin-1 F31F6.2 spn-4 hrde-1 gfat-1 cdc-48.1 cpg-2 C50B6.3 sun-1 rga-3 cpg-1 marc-3 sqv-5 cgh-1 ima-1
sel-5 egg-3 F55A11.7 ntl-2.2 gld-4 mex-1 K09E3.7 puf-8 trcs-2 cpg-4 rad-54.L cey-3 F23D12.2 rnp-8 Y41D4B.4 inpp-4B rme-2 oma-2 hop-1 mip-1 C06A1.4 D1044.6 rcor-1 pup-2 gfat-2
